receptor recycling
Sus scrofa, Gene Ontology annotations

The process that results in the return of receptor molecules to an active state and an active cellular location after they have been stimulated by a ligand. An active state is when the receptor is ready to receive a signal.

Identifier: GO:0001881
Parent terms: is a receptor metabolic process
Child terms with annotated genes: protein import into peroxisome matrix, receptor recycling (4); insulin receptor recycling (2)
Aspect: biological process
Evidence codes: IBA biological aspect of ancestor; IEA electronic annotation

Genes annotated directly (6):
- ARFGEF2 (ADP ribosylation factor guanine nucleotide exchange factor 2): involved in, IEA
- LMTK2 (lemur tyrosine kinase 2): involved in, IEA
- MRPS35 (mitochondrial ribosomal protein S35): involved in, IEA
- NSG1 (neuronal vesicle trafficking associated 1): involved in, IBA; IEA
- PHETA1 (PH domain containing endocytic trafficking adaptor 1): involved in, IBA; IEA
- PHETA2 (PH domain containing endocytic trafficking adaptor 2): involved in, IBA; IEA

Genes annotated directly: involved in, IBA (5):
- CALY (calcyon neuron specific vesicular protein)
- NSG2 (neuronal vesicle trafficking associated 2)
- SNX16 (sorting nexin 16)
- SNX17 (sorting nexin 17)
- SNX31 (sorting nexin 31)

Further genes annotated to more specific terms (6):
CTSD, PEX1, PEX12, PEX6, PTPN1, USP9X
